microRNA set: fibroblast apoptotic process (GO:0044346)
Species: Rattus norvegicus
Database: miEAA, GO Annotations indirect mature

microRNAs (2):
- rno-miR-133a-3p
- rno-miR-29a-3p
